Organism: Saccharomyces cerevisiae S288C
Source: Saccharomyces Genome Database phenotype annotations

Genes whose perturbation gives this phenotype (3):
- RVS161 (amphiphysin-like protein RVS161): reduction of function, classical genetics PMID:8051211
- AXL1 (Axl1p): reduction of function, classical genetics PMID:8051211
- SPA2 (Spa2p): reduction of function, classical genetics PMID:8051211

Phenotype: cell fusion: absent
The fusion of individual cells from each partner during mating.
